Transcription factor: SEP3 (AT1G24260)
Organism: Arabidopsis thaliana
Source: AGRIS AtRegNet (part 1 of 2)

Confirmed direct targets, activated, PMID 19385720 (11):
AG, AGL15, AGL8, AP1, AP3, PI, SEP1, SEP2, SEP3, SHP1, SHP2

Confirmed direct targets, repressed, PMID 19385720 (4):
AGL24, SEP4, AGL20, SVP

Unconfirmed direct targets, PMID 19385720 (4076):
scpl25, RLP29, AT5G45660, AT4G14720, AT4G16442, AT2G36940, SQS2, AT4G36700, AT5G62760, PP2-A11, GALS3, AT4G37380, FLA15, DPA4, GPP1, AT2G31390, WRKY15, DIC2, AT1G20170, PUB25, NYE1, AT2G36580, AT4G20730, AT2G21570, AT5G64735,
PIP5K1, UMAMIT32, AT4G19440, CLV1, GPX3, CWINV5, AT4G40020, G3Pp4, CSD2, IAA1, SARK, AT3G53990, AT3G48980, ACHT5, LCR42, AT1G28350, AT4G18070, ATXRCC1, AT1G75230, SUVH1, ACD6, EXL2, AT2G42320, YUC3, ERD1,
HLS1, AT1G20890, AT5G13590, PnsB4, FBH2, AT1G01490, RD20, AT4G16650, AT3G19515, AT3G28040, BAP1, COL3, MYB56, AT5G51790, AT5G65650, AT3G06890, BSH, AT3G01690, AT5G41920, PEX5, AT3G44950, AT5G13400, AT1G20540, JMT, TRM25,
AT1G77200, AT3G29636, AT2G10940, AT3G44610, AT4G14930, PRHA, AT3G10970, KRP2, GT2, AT1G09640, CYP708A3, ALY3, AtHB23, AT5G45850, ADS1, CM2, AT5G10760, SBTI1.1, TPR1, RK1, AT4G34480, AT2G45730, NEK1, HKT1, AT2G25690,
AT5G50915, AT3G01430, AT4G29735, AT1G72960, AT5G20190, GK-1, CLE43, MYB0, PPC3, CHAT, AT1G75420, CLE17, AT2G43550, EXT3, AT5G25240, AT2G25460, CLE27, AT5G18030, AT1G10745, AT1G21740, AT3G26510, AT3G61550, WRKY57, PEPKR1, AT1G67050,
AT4G40042, AT1G19550, AT2G45135, F8H, CYSA, COPT4, GBF3, AT5G65380, AT3G63070, JAG, AT2G26680, AT3G06590, CAT6, ATR2, STY1, Cand1, AT1G63950, AT1G11210, AT5G21090, WRKY70, AT2G18900, ASG8, PAP29, AT3G17400, AT1G68620,
AT5G37960, ABCB19, AT1G51440, AT5G26790, B70, AT2G36410, AT3G60540, AT1G70350, AN3, AT4G24110, DHDPS2, AT3G17640, NRPA1, PIP2;8, AT3G07460, VEL1, NCED3, GAD2, AT2G27700, MEE47, AT2G25430, AT1G49740, OFP17, AXS1, AT4G02720,
TRANS11, AT2G26270, AT4G28703, AT1G77160, AMT1;2, AT1G35430, MCM10, AT1G55210, AT4G30370, MEE34, AT2G48020, AT5G23480, MIR168b, AT2G22955, AT2G30090, AT4G09890, WRI1, PTI1-4, RR18, ACS1, AT5G53150, AT3G44820, SPL12, AT1G49730, AT3G06760,
SARD1, iqd17, UBP24, TIP2, AT5G64870, AT5G36960, AT5G03668, CNGC3, TRXF1, AT3G02690, ASG5, AT2G04380, AT1G61688, AT4G24780, AT2G44820, AIB, AT3G01880, RBOHD, AT2G15900, CYCD3;3, GH9B5, SPPL2, AT1G06840, CORI3, PLL5,
AT5G60840, AT5G54700, UGT71B6, HSPRO2, AT4G17245, AT4G33140, AT3G13820, BAS1, GT18, PSAE-2, KICP-02, SAUR29, AT2G46140, MAK10, PFK3, STY46, ASIL2, AT5G47790, AT1G09160, WRKY11, ACO2, AT5G14710, AT4G38840, AT5G13950, TBL1,
AT5G14700, AT3G48060, IDD1, SOFL2, AT3G05640, MIR163, CER10, AT2G36860, AT1G07680, HDS, PLS, MYB70, AT5G05180, HAC12, CYP715A1, AT3G14067, PUM3, AT2G22720, ANTR2, AT1G79420, PGIP2, RTFL17, AT5G19100, UGT72B3, AT5G58570,
CRF6, AT1G21400, AT3G63460, SIP1A, AT3G55870, CRF3, sks4, AT5G41100, EXPA15, AT4G24350, GALS2, AT5G58900, AT2G24395, CYP94C1, CAD9, AT3G25570, MEE31, AT1G70420, AL6, AT1G21835, GR1, emb2726, AT3G25060, AT4G29610, AT1G73390,
AT3G63006, AT2G46490, AT5G52390, AT5G62370, HB51, PREP2, LOJ, AT2G39710, ECT6, D6PK, GA20OX1, CRK18, AT1G49640, UNE6, AT2G44830, RIP5, AT1G07700, AUX1, RR3, AT4G36925, AT5G40340, BBX13, NRP1, AT5G58930, AT5G05600,
ATPMEPCRB, BDG1, AT5G64850, CPK13, SRG3, AT1G21990, AT4G21570, AT1G21540, AT1G64380, AT4G30790, SOS1, DXPS3, AT5G47660, GSTU5, AT4G28300, HB-2, AT4G34930, WRKY25, AT4G27020, AT4G10695, AT3G23040, AT5G66560, FLA9, AT1G27100, AT3G15470,
AT1G06650, AT4G30410, AT3G05510, AT2G16870, AR192, AT3G56200, AT2G37950, MIF2, AT2G35850, MCA2, RTFL13, EXL4, UCC3, ECT5, AT1G29140, MYB32, AT3G53470, EXPA4, UVR3, RR14, AT3G15810, AT2G22660, CYP83B1, BAM1, HPR,
AT4G37530, PSK3, HSF A4A, AT4G32272, ATGSTF13, TOE3, CSLB03, WRKY47, HOL2, FUM2, AT1G22460, MTO2, AT3G04140, LIG1, IAA16, AT3G58830, ABCB1, AT1G14890, AT2G41750, XCP2, GRP3S, AT4G00810, AT1G14770, AT1G70790, AK-HSDH II,
PAR2, bHLH071, AT4G37608, UGT76B1, AT3G19100, AT5G16030, CES, ZFP8, LRB1, AT2G36630, AT3G57220, SPT1, AT2G18670, OZF1, AT4G34630, AT1G26762, AT3G25727, RTFL15, SSR16, AT3G05220, NAC004, AT1G75460, emb1379, AT5G66800, PDX2,
GAD3, OBP3, AT5G65660, AT5G14120, AT4G01410, ATML1, HEMG2, NIP2, PFS2, AT3G24420, MYBL2, AT5G59540, AT2G44140, AT2G01410, AP2, PRA1.B3, AT2G21210, MEE3, HDG7, SAUR27, PSRP6, AT4G01880, AT3G49790, SKIP1, NST-K1,
AT3G05500, UGT73D1, iqd21, IDD11, AT1G74910, TLL1, SPL3, AT3G14390, AT5G62360, RAP2.2, AT2G42290, APRL6, AGD8, NAC074, ATG12A, AT3G11780, CSDP1, GATL2, AXL, AT1G12310, AT5G03130, AT2G18940, AT3G04350, ISA1, ACS6,
AT4G04630, HAT22, ZAT11, AGP15, AGO10, AT1G25420, AT4G23530, AT1G25230, AT3G60800, CAD1, BASS2, AT2G33350, ABF4, ROD1, RPK1, HCF243, AT3G01820, AT2G46360, AT1G72175, AT5G01365, AT5G19730, AT3G28220, RLP38, ABI2, AT4G27610,
AT4G18970, NTMC2T5.2, PYL2, AT2G34480, PFD5, HB40, CIP7, FdC2, SMAP1, Fes1B, RBCS3B, CAD5, AT1G68500, CRF12, EXO70D2, FLS2, AT1G78460, HR1, TBL28, AT5G10920, FATB, AT3G09440, AT1G51400, IAA19, AT1G72460,
AT1G52565, DAR7, AT3G52520, AT4G24760, IAMT1, AT3G14260, SAP, XYP1, AT5G21280, AT4G23760, HDG1, AT5G43150, AT5G14880, TRP1, LSU1, HAT2, AFB2, AT2G34320, AT2G26100, UMAMIT41, BGAL5, CRK12, AT1G06050, PTF1, PAD4,
SCPL34, CAMBP25, TRM15, SCL13, ABCI14, OFP5, RAP2.4, AT4G33440, COL5, PI4K GAMMA 4, AT1G01660, ATG8G, PHV, AT5G59140, CCoAOMT1, AT5G60190, MYB102, GATA3, DAD1, FBA7, KNAT1, AT2G32560, SEOR1, FAR6, RABA1d,
GR, AT2G28540, LURP1, AT5G22430, CYP71B2, ARO2, AT3G51940, AT4G32990, AT5G22070, AT3G14560, AT4G34960, AT5G06570, BTS, YLS5, AT5G24890, AT4G33666, SAUR63, LRL2, AT2G33890, AT5G14110, AT3G49880, AT1G63130, AT2G30480, AT2G16690, ATCTH,
GATL7, WRKY55, AT1G75510, AT1G05785, AT2G25260, FLP1, BLH7, AT3G62160, AT4G21170, TIFY7, SD2-5, AT1G76170, SGR5, AT3G59440, AT3G06470, MLO11, AT4G14746, AT5G63040, AT1G18360, AT5G63900, CYP79B3, GATA5, AT3G56080, PUT2, EDA6,
ACX5, LAC10, GH9C3, MYB88, AT4G30150, AT5G06700, RALF1, AT1G21480, AT3G15630, AT3G13510, FZL, RALF23, AT2G35945, PCME, RCA, NHX1, AT1G62660, AT2G27830, ELI3-1, AT4G03820, AT2G40400, AT1G75300, AT3G60070, CRK, UPS2,
DGK1, CHY1, NAGS1, IAA5, CAM7, AT3G24670, PARVUS, MUM2, AK-LYS1, ERD14, AT1G52000, AT5G14580, XTH33, AT4G27900, TIP2;2, AT4G21192, LARP6a, AT1G19650, AT1G11660, SPPL4, IAR1, MYB106, SP1L5, AT5G24000, AT2G38180,
EXP3, MGP2, EXPA10, PYL13, AT5G54760, MAPKKK18, SAUR20, ZF14, HCA2, AT1G78040, BSK5, AT3G02125, PAI2, AT4G30490, CYP86A8, LDL2, TAPX, SDP1-LIKE, AT1G74330, AT4G30940, AT5G59080, MIR168a, AT1G63420, CSLC5, AT5G24880,
GGR, ERD9, AT1G11550, NdhU, scpl10, FLA17, RPS2, AT4G30400, AT4G30970, AT1G19000, AT5G51840, MYB2, NUP155, TCP10, AT2G21185, AT5G25210, AT2G25010, AT4G27450, RPT2, AT1G04150, AT5G07310, CPL3, TPR3, NRT2.2, UBP19,
SUO, AT5G51795, NIT2, AT3G61750, AT2G37160, AtIPCS2, MIR164b, HB53, 3BETAHSD/D2, AT2G21340, AT1G79120, KCS20, AT5G62280, UPB1, PABN1, SWEET1, CMT3, KT2/3, AT3G13690, DEG6, AAE7, NAC019, UMAMIT6, AT5G59770, AT2G21187,
AT5G07800, SCAMP2, AT4G03140, RRP41L, GID1C, ATCSA-1, AT4G13180, AT3G13130, HEC1, AT1G15370, CAP1, ASG1, AT1G32650, AT2G34150, AT4G28780, GER3, CENP-C, ARO3, CYP706A5, AT3G53810, BBX15, AT4G34380, ENODL2, AT1G80865, ZAP1,
BCAT-1, CM3, CAT7, HAM3, AT3G44450, LTI78, PAO5, MYB94, CXE12, NAP, ERD5, RFI2, AT5G17840, FAO3, RKL1, CLC-A, AT4G00870, ADC2, AT2G36470, AT2G24280, AT4G29930, AT1G04830, TRFL9, AT3G07760, OWL1,
UGT72E1, AT3G49350, AT2G04305, CBF1, AT1G04320, AT2G45260, AT3G07720, AT5G11000, AT3G09030, AGP20, J20, AT5G54580, PEX11E, CHLM, AT1G32710, FLA18, PCAP1, TCP14, CI51, YAB5, SIC, AT5G03380, AT4G36390, AT4G10950, PHOT2,
SUMO3, ROPGEF1, CYP72A15, UNE2, NF-YA4, AAPT2, AT4G30090, ATP-PRT1, PHOT1, AT3G08030, BIM1, ASHH3, CPK32, MUB4, AT4G24050, AT1G67900, TRM7, AT3G23740, AtS40-3, AT4G35905, AT2G19850, AT3G22104, PDCB3, AT1G76880, MIR156e,
AT1G05805, AT3G45950, AT3G46600, AT3G23870, PIL6, AT5G10980, AT1G72940, TET4, PUP18, TPC1, SETH6, AT4G27250, MIR172e, AT2G43240, AT4G19110, AT4G35510, AT5G17980, SWEET4, AT1G75640, AT3G52440, AT4G25280, IDL5, ADT4, TPK1, SPL,
AT5G13140, BLH11, AT2G45910, AT1G71970, AT4G22860, OPT9, AT5G35180, AT4G30240, MST1, BTI1, AT2G15580, AT3G27800, AT2G19220, AT1G10000, MIR172a, AT1G51550, AT1G12150, AT2G33830, UNE10, ATS, AT5G14360, AT3G41979, KCS16, AT5G15110, AT2G38820,
EXGT-A3, AT5G39785, ATC, CYP714A1, ABCG23, AT1G47610, BNQ2, AT2G16594, AT1G76954, CIPK12, AT3G55240, BXL1, NIG, PLC1, AT5G43450, LSH2, SIB1, AT1G19880, AT2G47485, APG12B, NFC5, AT5G25280, BCDH BETA1, AT5G09620, IAR4,
ZFP4, BZS1, AT5G22850, AT3G01360, AT5G17040, PSI-P, AT2G30990, TBL37, EPS1, AT4G10390, AT4G16140, TPR7, AT5G49130, AT2G17540, RAP2.10, SHL1, APL3, AT4G32870, AT5G06660, ETFQO, AT4G17950, MIR319c, AT1G19400, DIN10, NKS1,
AT1G78230, AT2G47370, TZP, EXPA8, ASL1, APT3, AT3G59950, SHN1, AT2G37530, AT5G56890, TPPG, AT1G21670, CRF1, UBP15, AT3G26990, UVR8, FLS1, BGLU43, XTH25, ESL1, UGT73B2, LHT7, AT1G22490, AT3G19390, RBP47B,
AT2G29340, SAUR36, VND7, AT2G21580, AT1G49140, CBSX6, AT2G41330, AT1G01630, AT4G14500, SRS6, BZIP27, AILP1, FP3, EMB3103, PHO2, NRT1.1, AT1G07100, ABCG22, EXPA6, AT1G56150, AT5G19440, AT1G67300, AT1G75580, AtIPCS1, AT1G72210,
AT4G29310, AT5G63520, PUX4, TIL, ARF6, AT2G31130, AT2G34200, KCS8, AT2G37750, GA2OX2, AT2G41410, AT3G18540, LNG2, AT3G21610, AT3G14430, AT3G62620, ICE1, BBX14, AT3G63240, CRK36, WNK2, AT5G08510, ACR8, AT1G22040, JAZ1,
AT4G20830, SULTR3;1, TRM27, RAT5, AT3G49930, AT3G09980, AT5G46890, AT4G39520, AT4G20510, AT2G44760, AT5G11140, PI4K GAMMA 7, AT3G18530, AT5G57330, AT2G16410, AT5G51560, AT1G70100, TRM34, AT3G57110, BMY3, FAH1, AT3G51670, AT3G52470, WNK1, PYL5,
RD22, PHT4;2, AT2G36340, AT2G44130, AT2G45340, AT3G51650, AT3G11760, AT4G32020, AT5G65120, MIZ1, AT3G17800, AT5G58610, GATA10, NAC003, EIL1, WAVE2, AT3G57800, AT2G38590, AT1G50290, LPA2, AT3G44380, AT2G45670, CVL1, AT1G02350, AT1G32337,
AT4G31340, MEE23, AT5G23850, SVB, AT4G32330, SRF3, AT3G47210, AT1G30250, AT5G49100, AT3G29580, AT4G20190, AT4G25835, AT5G62730, MYC3, AT3G24518, AT1G31910, AT5G43410, PYR1, AT3G53380, DRB3, AT4G13400, AGC2-1, TT4, AT3G04470, AT1G75530,
AT3G26530, AT3G49140, AT2G22900, LOX6, AT5G12930, AT2G30000, AT1G67590, LHCA2, SPX1, AT4G30975, ESP1, VPS28-1, ABF3, MCM4, A/N-InvA, CVP2, AT1G45010, GLTP1, AT3G17190, AT2G39650, AT3G11920, AT1G28410, AT5G07675, AT3G50270, HB22,
AT4G19420, AT2G48030, AT5G28300, ARASP, AT2G42300, FRUCT5, ECT1, AT1G15800, TBL16, BEH2, AT5G19290, AT1G29660, MYB59, AT5G35430, AT4G37920, AT2G03980, AT5G20700, AT2G28480, CRF2, MFP1, BETA-OHASE 1, CID4, SCR, AT1G25510, KNAT3,
AT1G09440, AT3G27880, AT2G46220, TRM3, AT5G55620, PAP2, AT5G60390, GRF8, HB5, ADR1-L2, AT3G51090, AT5G55960, AMT1;1, AT3G57400, AT2G38070, AT3G27250, mSFC1, SVR7, AT5G07580, TTL3, GAMMA-VPE, RTFL8, AT2G46520, AT2G33510, IDD7,
AT3G19070, AT1G79060, AT3G41768, NAKR2, SNC4, AT5G25040, AT5G02530, AT1G02060, ILL6, ACA4, TAR2, AT3G13000, PSAE-1, AT1G66330, emb1997, AT1G13360, PMT5, GRP7, AT2G24240, PSY, WAK2, AT5G48540, TMO6, ABF1, FBH4,
ERF104, AAT, GTE7, AT5G65040, PROPEP3, AT3G07690, AT2G45600, AT5G14370, AT5G19090, AT1G32920, LRX3, COR15A, AT2G39260, CYP86A2, AT4G38080, AT5G48200, AT4G01130, WRKY54, AT4G38940, AT5G20660, ABCF1, AT3G43270, CKX7, ASG3, LNG1,
SCE1, MYB21, SOS5, MUR4, ERL1, PEX11D, ACR7, AT5G66550, AT5G50000, WAKL4, ETT, FEZ, AT1G50590, AT3G19970, TO1, AT4G24790, SWEET17, AT4G16750, AT5G53650, AT5G01215, AT1G33250, AT4G10360, LEJ1, SAUR19, arpc2b,
AT2G41550, AT5G04270, AT2G44670, AT3G09870, AT5G53410, AT2G20060, CRF8, WRKY38, AT1G64890, NCED4, AT1G47330, QUA3, PIN3, IRX14, AT1G62370, AT3G26440, AGL19, AT1G68440, AT1G75490, CIPK16, AT4G30020, CUC3, AT1G74450, EMB2453, AT1G09575,
TAG1, AT2G21188, AT5G01090, AT5G51110, AT5G46270, AT2G40460, DWF4, IAA9, WRKY51, AT1G67890, AT2G16750, KNAT6, AT4G35720, PIL2, CYCJ18, AT2G45850, AT5G46510, HAT3, FK, SEC, AT1G71710, AT1G11330, COPT1, AT1G68570, FLP,
APY1, PHS2, DELTA-TIP, AT3G57440, DPE2, ROC5, AT1G68400, AT3G58720, LTL1, HB24, AT4G13710, SIS, ICK5, GATL5, AT1G09480, GH9B1, AT3G60690, ANNAT1, NPH3, AT1G18700, AT3G15280, AT3G62270, AT4G12980, AT3G29240, PEP,
ZIF1, RUP2, AT4G30350, FLA10, PETC, EXO70H7, AT1G31550, CAM9, ACS4, SKdZeta, ELF3, AT5G44680, BBX28, PMP22, SAUR26, AT4G37445, AT4G18650, AT1G05170, AT3G06570, ACR1, AT1G07220, AT5G15870, AT5G60570, AT3G14380, AT5G60400,
AT5G65340, AT4G16141, MYB95, AT3G18250, UGE2, AT4G04200, AT3G60670, JAR1, AT2G44500, AT4G16040, BSK7, MIF3, MPK19, CYP71B26, AT5G12950, WDR5a, PMR6, AT3G59940, BOB1, AT3G62650, AT4G05150, CBF2, LCR11, AT5G10560, BIK1,
ARR7, SLO1, AT1G61740, AT2G21130, AT5G15420, AT3G03770, EDA12, AT5G21105, NRT1:2, PGR5-LIKE A, CDF3, AT4G22580, GRF7, IPS1, AT4G22310, ET2, AGY1, CYP707A4, TAP38, RAB6A, CYN, NOGC1, AT1G07710, AT1G76580, AT5G18460,
AT4G34220, UGT85A2, STP14, ARK3, 2A6, AT2G46620, AT1G33170, UGT84A2, AT3G30160, PROT1, AT3G26750, AT1G56630, IAGLU, AT4G23390, AT1G70780, TPK2, CYP81D5, AT1G35350, ACD1-LIKE, AT1G22030, PSAH-1, PKT3, AT5G57340, AT3G22142, ADF5,
AT1G12630, AT1G33600, CYS2, SLD1, AT5G62780, RBP-DR1, TET7, AT1G61350, RIP2, ACLA-2, AT5G66590, AT3G16510, AT4G27840, AT3G11720, FRA1, KCS6, AT4G21970, UMAMIT46, AT1G76970, HAT1, YSL3, AT5G05140, CYP77B1, AUG6, GRP2B,
IDD4, AT1G18610, TEM1, DES1, AT5G59385, BSK2, AT5G57670, AT1G12330, AT4G04750, AT4G19430, AT4G26795, AT4G00530, LPAT5, AT4G19530, SSL2, AT5G11990, AT5G11360, AT5G66940, AT5G58530, AT2G24550, AT5G62030, AT2G20562, IAA2, AT1G60060, AT4G11350,
TMT1, ASY3, EXL5, AT1G75060, OBP4, EIN2, AT4G19400, FED A, ABI1, ProT3, AT1G32660, AT3G62710, AT5G47000, AT1G11440, ECT10, TT7, AT3G62500, AT4G02410, CIB1, CSLE1, MYB108, AT1G06360, AT3G43430, AT1G26790, AT5G16210,
AT1G13930, PIMT1, GAPC1, ftsh7, INT1, AT5G57710, RWA2, LPPbeta, AT1G19330, GPT2, AT3G62970, AT3G48510, AT1G67750, PGPS2, BCA5, AT1G62870, AT1G22160, AT4G39830, AT5G06865, AT2G31740, LOB, AT2G40450, ABCA8, AT4G35750, AT2G43340,
ABCG13, CRK34, LP1, IBR5, KAN, AT5G63500, APRL7, AT4G35910, AT5G40470, SDHAF2, AT1G26208, AT4G34770, 4CL8, BRC1, MGDC, AT4G36550, P1R3, FIB, AT4G37240, GA2OX8, AT2G28120, AT1G62030, GTL1, AT4G23860, AT1G33270,
PyrD, AT3G50350, AT3G43580, PP2-B13, AT5G25170, AT2G33170, CPK6, AT5G41890, AT1G78170, AT3G12345, CIPK17, YUC6, AT5G21940, AT2G41312, AT1G19490, emb1273, AT5G03890, AT2G38920, AT4G39280, AT2G24545, AT5G57570, AT5G59070, AT4G14270, AT1G73480, AT4G04670,
AT3G52105, IAA13, AT1G27550, AT5G61330, CRR21, AT4G16610, AT1G35510, GALS1, AT3G07350, AT1G12460, RS2Z33, APX1, CWLP, AT5G59660, AT2G05290, GlcNAc1pUT1, RHA2A, AT1G61667, AT5G52960, SIP3, AT3G05260, PEL3, NGA1, ACA2, AT2G28050,
AT2G34620, AT5G11730, AT4G21745, AT4G23490, MYB111, AT2G34510, AT4G26620, AT5G38520, PKS1, ALDH2C4, CAX1, G-TMT, AT5G61100, SUS1, AT1G29270, RAP2.7, AT1G77880, AT3G15570, NMT1, AT4G32060, AT2G34810, MEE22, AT3G55140, AT3G11280, AT5G22460,
AT1G18740, AT5G63180, AT3G47380, AT3G54940, AT1G69030, LysoPL2, ZFP3, SKIP5, AT2G47200, ALDH2B4, ZPR2, GAMMA-TIP, HA11, MIR393b, AT3G21100, AT1G01130, AT3G16180, AT4G01460, AIRP2, CA1, AGD1, TCP4, IBH1, UGT74D1, AT1G22410,
MAP70-4, AT3G52748, TBL27, SDG4, CIPK15, AT1G29950, ENO1, GH9B18, AT3G27770, RHC2A, POR, AT1G17940, AT1G54650, AT1G11120, PGL1, AT1G49450, AT2G23945, AT4G38520, AT5G02180, AT4G36150, AT4G37080, FMO GS-OX4, AT1G11700, RPE, AT5G48790,
BSK8, ATG8F, PFD3, AT4G14900, AT1G69760, AT4G34920, ASPG1, DER1, AT1G61255, STOMAGEN, ARF10, AT3G17120, KAT1, AT3G07700, AT2G15830, AT4G01240, AT3G10720, SCPL11, EDA9, AT5G46170, ING1, PEX11B, AT1G61660, PCK1, AT1G78070,
AT5G54400, COR47, PHT4;1, AT2G31220, AT5G39250, AT4G16444, AT2G16660, AT5G57700, PDS3, APT5, AT1G72430, BGLU17, AT5G08139, ERD3, EBF1, CFM2, PMDH1, AT3G14200, DGR2, PERK1, ERD15, CLE42, DRT101, AT1G15530, A/N-InvC,
PKS2, GAE4, CYP710A3, AT1G31040, AT5G15990, DPE1, GATA17, UGT73B1, AT1G49030, AT3G20015, AT1G22230, WRKY7, AT4G18975, AT5G11310, AT3G50860, LINC3, AT5G14550, KUP11, AT3G45638, AT4G16980, CRK40, AT2G36220, XTH24, MPK3, VTE5,
LECRKA4.1, AT3G52285, TAF5, AT4G11320, CYP94B3, ROPGAP3, AT5G62440, AT4G18030, GBF6, AT4G37235, AT5G54062, KDR, MYB110, AT1G17130, AT2G40130, PRORP3, AT1G47530, AT5G43870, AT5G01380, GS1, AT3G53440, AT5G01950, PIP5K9, AT5G62560, MIR393a,
AT4G33980, AT2G25625, AT3G10910, AT5G41860, AT5G10950, AT5G18840, AT3G25640, AT5G19350, AT5G61570, SAUR9, WES1, GLX1, TCX2, ZIFL1, RLP51, AT3G51980, AT1G09520, SHS1, AT4G24565, AT1G12440, AT3G55760, AT3G21670, OCT4, AT3G25590, MAKR1,
AT1G19110, AT2G32710, AT3G04760, BCE2, AT3G53140, AT4G32790, AT5G10970, AT5G57100, LGO, AT1G12380, AT1G70280, AT2G41870, MIR394b, CPD, OBE1, AT2G25420, AT4G21910, BCS1, TPR2, BRX-LIKE3, MYB16, KCS13, GCL1, HAI2, AT5G57130,
GRP2, IBS1, XYL1, MSR1, AT3G07570, AT3G57030, BCAT-2, AT4G34800, AT5G65300, AT4G29260, AT1G61890, UBQ11, CRL1, PEPR1, SMT1, EDL3, SIB2, AT1G50020, AT5G63410, AT4G19950, ChlAKR, PFK5, ELIP2, CYP706A6, AT5G07980,
AT4G24370, PHYE, LPA3, RAD52-2, AT1G10410, AT1G07050, BKI1, AT4G27240, J11, GRF2, AT3G22275, AT4G22250, BT5, TET2, AT1G14730, PLP1, AGAL2, AT5G13090, MYB86, TCP20, AT3G46630, AT1G69150, FBS3, AT2G37960, MEMB11,
AT5G23610, AT3G62630, NIT1, AT1G35780, ZAT, XIG, LLG2, PRA7, PFA-DSP2, MIR407, AT5G52660, AT4G28240, FBA2, AT2G42330, AT1G64760, AT3G51450, PnsL4, GAE6, AT3G10120, AT4G11410, AT2G41640, GPDHC1, AT3G60520, TBL10, AT4G33565,
UPL5, SPA1, ATCSLC08, MP, MPK20, AT4G17240, AT5G24990, MEE51, AT1G29630, AT5G24320, PAP16, AT2G26190, VLN4, AT4G27890, AT4G15450, RR12, ATCSLA09, LRL1, pPLAIIIbeta, NADK3, AT5G60800, AT5G64030, ABCC9, CZF1, CNX3,
AT1G01250, AT1G27220, MIR156d, SPL7, CDSP32, RSZ21, AT1G10020, AT1G75070, YSL1, SKU5, ABCG32, AT5G61290, AT1G69900, BIN2, AT1G16510, AT1G75180, PMI2, CYP706A4, AT2G26690, HEXO3, ARGAH1, FRO3, AT3G10040, AMT2, GT72B1,
EEL, AT5G65490, AT3G47570, TSB2, AT3G47580, KNAT7, DVL21, HSL1, ADF3, AT1G16950, LOG6, CSLG2, OPCL1, RLP37, NFU1, AS1, AT5G02450, HIT3, AT1G45230, AUD1, AT1G02190, SLP2, AT2G03740, OPR3, AT4G27720,
CSLA11, AT2G16760, AT2G47560, BZIP49, EDA34, FH8, AT5G28410, MAT3, AT5G50360, XBCP3, KCS10, AT2G17500, NAC083, KCS1, TTL4, MSL6, AT2G04515, CCR1, NRT1.7, SPL9, AT3G56050, AT1G54410, AT1G17145, APRR2, CDC2,
AT5G02230, BGAL8, AT4G39795, KRP6, AT4G30250, AT4G29780, CSLA02, AT5G36160, RBK2, NAT12, AT1G27050, AT4G26120, AT5G49440, AT2G36030, AT4G02930, emb2739, AT3G62990, AT5G19095, QS, AT3G59210, AT5G41380, EMB1290, AT2G30600, AT2G42388, TPPF,
NAC014, ROC2, AT1G68350, AT1G08315, AT4G27340, AT3G06150, ARF4, FLA16, AT2G47780, RIC7, AT4G36648, PIF3, AT3G55710, BEH1, AT5G18640, PSAD-2, LUL4, AT1G07760, AT1G11390, AT4G17680, LOG8, AT5G51260, SAD1, AT5G62350, PIP1B
